Organism: Homo sapiens
Source: Gene Ontology annotations
Aspect: cellular component
Evidence codes: IDA direct assay

Genes annotated directly (1):
- SNX10 (sorting nexin 10): located in, IDA PMID:17012226

Further genes annotated to more specific terms (1):
- GRIPAP1 (GRIP1 associated protein 1)

GO term: extrinsic component of endosome membrane
The component of an endosome membrane consisting of gene products and protein complexes that are loosely bound to one of its surfaces, but not integrated into the hydrophobic region.
Identifier: GO:0031313
Parent terms: is a extrinsic component of organelle membrane; part of endosome membrane
Child terms with annotated genes: extrinsic component of postsynaptic endosome membrane (1)
